Gene set: Microcephalic osteodysplastic primordial dwarfism type 3
Species: Homo sapiens
Database: Enrichr library Rare Diseases AutoRIF Gene Lists
Set type: genes associated with a disease
Resource: https://amp.pharm.mssm.edu/geneshot/

Genes (13):
- ASPM (assembly factor for spindle microtubules)
- ATR (ATR checkpoint kinase)
- CAST (calpastatin)
- CDK5RAP2 (CDK5 regulatory subunit associated protein 2)
- CPAP (centrosome assembly and centriole elongation protein)
- EFS (embryonal Fyn-associated substrate)
- EN2 (engrailed homeobox 2)
- HTR5A (5-hydroxytryptamine receptor 5A)
- MCPH1 (microcephalin 1)
- MMD (monocyte to macrophage differentiation associated)
- PCNT (pericentrin)
- RNPC3 (RNA binding region (RNP1, RRM) containing 3)
- SHH (sonic hedgehog signaling molecule)
